# increased histone H3-K14 acetylation at rDNA during vegetative growth

Organism: Schizosaccharomyces pombe
Source: PomBase single-locus phenotype annotations

A cellular process phenotype observed in the vegetative growth phase of the life cycle in which the acetylation of lysine at position 14 of histone H3 at ribosomal DNA occurs to a greater extent than normal.

Genes whose perturbation gives this phenotype (2):
- cbp1 (ARS-binding protein Cbp1): cbp1delta (deletion, Chromatin immunoprecipitation experiment) PMID:40132111
- clr3 (class 2 histone deacetylase Clr3): clr3delta (deletion, Chromatin immunoprecipitation experiment) PMID:11884604

Identifier: FYPO:0007634
Synonyms: increased histone H3K14 acetylation at rDNA during vegetative growth; increased histone H3K14 acetylation at ribosomal DNA during vegetative growth
Parent terms: is a increased histone H3-K14 acetylation during vegetative growth
